HIF3A (hypoxia inducible factor 3 subunit alpha)
Homo sapiens, ChEA3 tissue library, colon

Content: genes co-expressed with the factor in samples of this tissue

Co-expressed genes (300):
FAM124A, NEGR1, ZNF333, TTC7B, SLC2A4, PKD1L2, ABCA9, ZNF667, CACNA1A, ZNF835, MAGI2, WDR17, SCRG1, GLB1L3, SV2B, DGKB, ZNF268, ZNF626, RILPL1, ZNF542P, MCF2L2, SCN3B, ZDHHC15, SLC1A6, MPPED2,
PINLYP, NOS1, WTIP, KCNB1, ZNF37BP, FGF13, RP11-484L7.1, PPP5D1P, TOGARAM2, STARD9, FBXO15, USHBP1, AP003068.18, RP1-217P22.2, NTRK3, BTBD7P1, WHAMMP2, SCHIP1, CLN5, ASPA, CFAP251, CCDC144A, ZNF419, ZNF382, GRM6,
KCNMB1, TCAF2, GBP1P1, PPM1K, SLC7A14, GPR137C, SHOX, ADAM32, RBFOX3, TCTN1, CFAP69, NANOG, CYP46A1, SLITRK5, ZKSCAN3, SEC14L6, SCD5, ERVW-1, KLRD1, RYR3, HNRNPA1P54, ZNF99, ZNF568, KAT7, CCL16,
ZNF826P, ZNF493, AP4S1, PCDHA4, ADCY2, LGI1, ZNF471, OPA3, CFAP221, CACNG8, KIR3DX1, PLA2G2C, TEX35, RP11-386I23.1, CCDC30, ZNF385D, AP006285.1, AP006285.2, CASP14, RHD, CADM2, TTC28, SZT2, NXNL2, SYNE1,
ZNF445, CCDC169, ATAD3C, SPTLC3, EFCAB6, ZNF83, RP11-74M13.4, POU5F2, KIF6, CCDC122, DRC8, CTCFL, PGBD4, FGF12, ZNF677, ZNF891, ZC3H11D, TIGD1, CTD-2554C21.2, SSTR2, UNC13C, ZFP42, OLAH, EML6, FAM228B,
CRPPA, YWHAQP5, CHST12, AP002962.1, C2orf81, TMEM78, DNMT3A, AC008132.13, CSPG4P12, CLLU1, RP11-58E21.1, KCNA7, RBM22P2, TRAPPC3L, SRD5A1, SPATA6L, INTU, CEP89, GALR1, ZSCAN30, MORN3, EPPIN, RP5-1000K24.2, CFAP107, MTRFR,
ZYG11A, IQCF3, CPAMD8, CYB5R5, HTN1, CYP1A2, LDB3, NFX1, OPRM1, ZNF546, ADGRD2, XKR5, ZNF280D, CDC20B, CYP4F8, ZNF527, TMC2, LINC02898, KIN, ADAMTS16, SLFN12L, RIC3, MYO15A, CDK4P1, TTC34,
PLEKHD1, SYT14, ZNF26, SAG, NEK5, OR7D2, KCNH5, CRB1, CNDP1, CPT1C, ZNF483, TCF23, WHAMMP3, ARHGAP28, SLC24A2, ZNF426, RP11-24B13.2, RGSL1, STK33, PHACTR3, MTO1, RP11-484L7.2, SPATA17, RPS4XP5, ZNF716,
TMEM213, SNTG1, MGAT4C, FRRS1L, LMOD3, CHRNB4, CACNB4, ZNF780A, ABCA6, FAM153B, TRMT9B, KLF8, PCDHGA6, CCDC144BP, LCMT2, TBC1D7, ARL10, CA5B, ZNF208, MYCBPAP, UNC80, TMPRSS11B, RP11-169L17.3, FOXL2NB, TSPYL3,
RUNX1T1, BSND, RP11-453N18.1, GPR26, HTRA4, C2orf92, RP11-111M22.2, GRM1, OLA1P3, PDE11A, DYNAP, TPH2, ANKRD7, PRDM5, L2HGDH, RNF115, COLEC12, DELEC1, CEP43, AS3MT, LRRC2, CTD-2062F14.2, SLC47A1, GRIK2, KYNU,
GTF2IP7, ZNF233, NPFFR1, RP11-354K4.1, CTD-2206N4.4, AARD, PCDH15, CEP126, USP8, TMEM116, AC008072.1, DMAC2L, CD300LD, SLC19A4P, EFCAB12, HRH4, ZNF429, PCDHB16, UNC45B, ZNF225, RP11-99A14.1, VWA5B1, RP11-358L22.2, CSMD3, ZFP82,
OR11A1, HOOK3, KCTD19, COL28A1, KIAA2012, ST8SIA5, PARP15, TPTE2P2, AC000367.1, MYLK3, SLC25A45, TSPAN10, CIMIP5, LDHAL6CP, CFLAR, TPRXL, POTEC, SLC22A2, AP1M1, TECRL, P3H1, RP11-451G4.2, TRPM8, LPIN1, WDR93
